CD4+ T Cell CL0000624
Homo sapiens, Enrichr library Azimuth Cell Types 2021

Set type: marker genes of a cell type
Resource: https://azimuth.hubmapconsortium.org/

Genes (10):
CD3D CD3G CD4 IL7R LDHB LTB MAL TMSB10 TPT1 TRAC
